# agenesis of permanent teeth

Organism: Homo sapiens
Source: Harmonizome dataset HPO Gene-Disease Associations
Set type: phenotype
Association: gene-phenotype associations by mapping disease genes to disease phenotypes
Measurement: association by data aggregation

A congenital defect characterized by the absence of one or more permanent teeth, including oligodontia, hypodontia, and adontia of the of permanent teeth. (Human Phenotype Ontology, HP_0006349)

Genes (7):
- WNT10A (Wnt family member 10A)
- KCTD1 (potassium channel tetramerization domain containing 1)
- RAB23 (RAB23, member RAS oncogene family)
- RECQL4 (RecQ like helicase 4)
- OFD1 (OFD1 centriole and centriolar satellite protein)
- MSX1 (msh homeobox 1)
- UBR1 (ubiquitin protein ligase E3 component n-recognin 1)

Link: http://compbio.charite.de/hpoweb/showterm?id=HP:0006349
